Organism: Homo sapiens
Source: Enrichr library ENCODE Histone Modifications 2015
Set type: genes marked by a histone modification in a cell type, from ChIP-seq
Resource: http://genome.ucsc.edu/ENCODE/downloads.html

Genes (380):
WNT7B, BEND6, ANKRD30BL, TMEM59L, SCGB1C1, MIR3648-1, GNAZ, LOC253962, SLC26A10P, CDYL2, ADAMTS8, GPR12, KCTD12, PAPPA, CCDC88A, GLB1L3, GPR63, CACNB2, LOC653486, UST, C11orf96, MCTP1, PSD2, SERPINE2, SHISA7,
SFRP5, SHOX2, CTTNBP2, LRP1B, PDE4A, SCN5A, HOXA11-AS, PTH2, ZEB1-AS1, CYP26B1, ETV7, RBM20, CALY, SLC30A3, CD38, RASD2, NXPH4, SNCB, MEOX2, SLC9A5, FOXP2, VWA3B, LRRK2, LINC-PINT, SHISA3,
PRICKLE1, TOX, KCNK1, DHH, LARGE1, P4HA3, CCKBR, JHY, SCD5, RHBDL3, MAF, VGLL2, SCIN, HECW2, KLF7, KCNG4, MKLN1, KCNV1, SAMD11, LOC100507050, LMO3, FXYD6, EMILIN3, LOC100130581, KIF26B,
HTRA1, DIO3, HTR7, TACR1, ATP6V1C2, BNC2, MAST4, SCN4B, SSTR2, MIR4787, RAB6B, SLC17A7, UNC5B, MT1A, FST, HOMER2, LOC100506068, KCNH3, GSX1, TBC1D3, CDH15, CHST1, ZNF365, ROBO2, MKX,
AGAP7P, MIR663A, BOC, LOC338651, TBC1D3F, RNF182, LGI3, VWA5B2, CAMK1D, SLC2A13, PIANP, ABTB2, KLHL29, HEY1, ERBB4, SLCO5A1, EPHA7, MARCHF3, MIR3665, CPT1A, PRKG1, FLT1, ASCL1, PDE3A, LOC284801,
MIR3687, SIX1, DEUP1, KLF15, NKX6-1, LOC100192378, PLXDC2, KIF5C, BARX2, CCNO, TBX2, KRTAP5-10, KCNJ2-AS1, CCND2, CYRIA, VCAN, DNAJC22, TBX21, MCAM, CRLF1, NEUROG3, MIR1258, ZDHHC22, CCDC85A, AMIGO2,
LHX1, PRELID3A, CPNE5, HRH3, ILDR2, TRABD2A, PDE4DIP, SCGB1D1, ZFHX4, NKAIN3, FGF3, NDRG4, IL10RA, PRDM12, GFOD2, CALCR, SLC1A2, GPR162, LKAAEAR1, KSR2, MIR449C, MACROH2A2, GRIK5, CEMIP, GALNT18,
SCRT1, LAMA4, HEY2, ANKRD44, LOC149950, DOCK3, GPR83, ISL1, PARM1, RGS17, SOBP, COL19A1, FEZ1, HOXB9, VDR, INPP4B, PLCG2, SLC16A9, CBLN1, EFNA3, EFNA5, HOXA11, NFATC2, CDC20B, LHX6,
PRKD1, MIR9-1, NIN, AMER3, NCALD, DACH1, RASL10A, NMU, PAX6, NBEA, NFIX, CHSY3, SIDT1, ARHGAP20, GDF7, BMP3, LRATD1, PLCL1, EGFLAM, MIR212, CH25H, GSX2, DEGS2, MIR663B, GRIN2C,
HDAC9, LINC02716, NR4A3, TMEM163, EVA1C, ZDHHC11, HLX, ABTB3, POU3F3, RIMS4, ANTXRL, ADD2, MARK1, HR, HOXA13, LINC00273, ZIC2, SV2C, SLCO4A1, RGMB, FANK1, NR2F1-AS1, CDH23, L3MBTL4, CDH26,
COL8A1, GRIA1, SNX16, PLXDC1, NAGS, ACSF3, WNT9A, STK3, HS6ST3, SHH, CAMK2N2, C1QTNF4, GRM2, EIF4E1B, MYH11, DUSP4, KCNS3, LOC643923, SYT12, LOC100130275, FSTL4, METRNL, BHLHE41, ADAMTS14, KCNN1,
PYY, DOC2B, ST3GAL1, DNM3, RTN4RL2, GPR4, HOTTIP, C7orf57, DGKH, PLD5, WFDC2, OSR2, DGKZ, PAX5, TGFA, HAPLN1, COXFA4L2, CYP26A1, KCNQ1, LOC440461, PAX6-AS1, MIR4281, PALM2AKAP2, NKX1-2, VIM,
CACNB4, KCND2, ATOH1, NRN1, MOXD1, PROX1, COX6B2, CADPS2, GFPT2, PGR, LOC400550, FAM181B, OR1N2, BMP6, ELMOD1, BMI1, WNT2, GRM8, PLPPR1, NRXN2, PTGER4, RIPOR2, PTGER2, TBR1, ICAM5,
COL5A3, MDGA1, ATP1A3, KCNJ2, LIMCH1, BEAN1, ANTXR1, CDH11, DUSP8, ADAMTS19, ELOVL7, OR56B4, DACT3, RTN4RL1, PKHD1L1, CGREF1, ALOX5, NGFR, RNF180, WNT3A, APCDD1, SFRP4, SPOCK3, POU3F2, CYP4V2,
TCHH, SLAIN1, DLL1, CIMAP1A, ARHGAP22, RASGEF1A, NLGN1, TRIB2, GGTA1P, OXTR, THBS2, CDHR1, FXYD6-FXYD2, CHRNA7, CACNA1G, VWDE, PLAU, CDC27, GPR137B, GFOD1, FOXB1, DRD2, WNT1, CRISPLD2, NEUROG2,
ZEB1, PLXNA4, ZNF385B, DYNC1I1, SVEP1

Gene set: H3K27me3 Caco-2 hg19
